nucleolus
Saccharomyces cerevisiae S288C, Gene Ontology annotations

A small, dense body one or more of which are present in the nucleus of eukaryotic cells. It is rich in RNA and protein, is not bounded by a limiting membrane, and is not seen during mitosis. Its prime function is the transcription of the nucleolar DNA into 45S ribosomal-precursor RNA, the processing of this RNA into 5.8S, 18S, and 28S components of ribosomal RNA, and the association of these components with 5S RNA and proteins synthesized outside the nucleolus. This association results in the formation of ribonucleoprotein precursors; these pass into the cytoplasm and mature into the 40S and 60S subunits of the ribosome.

Identifier: GO:0005730
Parent terms: is a intracellular membraneless organelle; part of nuclear lumen
Child terms with annotated genes: RNA polymerase I transcription regulator complex (12); nucleolar ribonuclease P complex (11); RNA polymerase I complex (14); RENT complex (3); nucleolar chromatin (4); box H/ACA snoRNP complex (34); small-subunit processome (65); Pwp2p-containing subcomplex of 90S preribosome (6); t-UTP complex (7); UTP-C complex (6); Mpp10 complex (3); eNoSc complex (1); PeBoW complex (3)
Aspect: cellular component
Evidence codes: HDA high-throughput direct assay; IBA biological aspect of ancestor; IC inferred by curator; IDA direct assay; IEA electronic annotation; IMP mutant phenotype; IPI physical interaction; NAS non-traceable author statement; TAS traceable author statement

Genes annotated directly (323):
- ACS2: located in, IDA PMID:19618123
- AIR1: located in, IDA PMID:11489916
- AIR2: located in, IDA PMID:16541108
- ARX1: located in, IDA PMID:16648468
- BCL1: is active in, IDA PMID:41909949
- BFR2: located in, HDA PMID:14562095; IDA PMID:15590835; IEA
- BMS1: is active in, IBA | located in, IDA PMID:10684247; IDA PMID:11565749; IDA PMID:25064857; IDA PMID:27980088; 1 more
- BMT2: is active in, IBA | located in, HDA PMID:14562095; IDA PMID:23558746; IEA
- BMT5: located in, HDA PMID:14562095; IDA PMID:24335083; IEA
- BRX1 (ribosome biogenesis protein BRX1): is active in, IBA | located in, IDA PMID:11843177; IEA
- BUD21: located in, IDA PMID:12068309; IDA PMID:12150911; IDA PMID:27980088; IEA
- BUD22: located in, HDA PMID:14562095
- BUD23: is active in, IBA | located in, IDA PMID:18332120; IEA
- CDC14: is active in, IDA PMID:36259662; IBA | located in, NAS PMID:10219244; IDA PMID:12062061; IDA PMID:26090959; IDA (existence starts and ends during mitotic anaphase B) PMID:36259662; 3 more
- CGR1: located in, IDA PMID:11116400; IEA
- CIC1: is active in, IBA | located in, IDA PMID:11500370; IEA
- CSL4: located in, IDA PMID:9562621; IEA
- CSM1: is active in, IBA | located in, IDA PMID:12689592; IEA
- CTK1: located in, IDA PMID:15520468; IEA
- CTK2: located in, IDA PMID:15520468; IEA
- CTK3: located in, IDA PMID:15520468; IEA
- DBP10: is active in, IBA | located in, IDA PMID:10871363; IEA
- DBP3: is active in, IBA | located in, IDA PMID:9032262; IEA
- DBP6: located in, IDA PMID:9528757; IEA
- DBP7 (putative ATP-dependent RNA helicase): is active in, IDA PMID:9582098 | located in, IEA
- DBP8 (ATP-dependent RNA helicase DBP8): located in, IDA PMID:11222764; IEA
- DBP9: is active in, IBA | located in, IDA PMID:11565753; IEA
- DHR2: is active in, IBA | located in, IDA PMID:10982841; IEA
- DIP2: located in, IDA PMID:12068309; NAS PMID:27354316; IDA PMID:27980088; IEA
- DIS3 (exosome catalytic subunit DIS3): located in, HDA PMID:22842922; IDA PMID:9562621; IEA
- DRS1: is active in, IBA | located in, HDA PMID:14562095; IEA
- EBP2: is active in, IBA | located in, IDA PMID:10849420; IEA
- ECM1: is active in, IBA | located in, IDA PMID:11583615; IEA
- ECM16: is active in, IBA | located in, IDA PMID:10982841; HDA PMID:22842922; IDA PMID:27980088; IEA
- EDC2: located in, IDA PMID:19682251
- EFG1: is active in, IBA | located in, HDA PMID:14562095; IDA PMID:22588997; IEA
- EMG1: located in, IDA PMID:15590835; IDA PMID:27980088; IEA
- ENP1: is active in, IBA | located in, IDA PMID:12150911; IDA PMID:15167894; IDA PMID:27980088; IEA
- ENP2: located in, HDA PMID:14690591; IDA PMID:15590835; IDA PMID:27980088; IEA
- ERB1: located in, HDA PMID:14562095; IEA
- ESF1: located in, HDA PMID:14562095; IEA
- ESF2 (RNA-binding ATPase activator ESF2): is active in, IBA | located in, HDA PMID:14562095; IDA PMID:15964808; IEA
- EST1: located in, IDA PMID:12101098
- EST2: located in, IDA PMID:12101098
- FAF1: is active in, IBA | located in, IDA PMID:15078877; IDA PMID:15178413; IDA PMID:27980088; IEA
- FAL1: is active in, IBA | located in, IDA PMID:9372960; IEA
- FCF1: located in, IDA PMID:16762320; IDA PMID:16769905; IDA PMID:27980088; IEA
- FCF2: is active in, IBA | located in, HDA PMID:14562095; HDA PMID:14690591; IDA PMID:27980088; IEA
- FHL1: located in, IDA PMID:15466158
- FOB1: located in, IDA PMID:10230397; IEA
- FPR3: is active in, IBA | located in, IDA PMID:7525596; IDA PMID:8051210; IEA
- FPR4: is active in, IBA | located in, HDA PMID:22842922
- FYV7 (Fyv7p): located in, HDA PMID:14562095; IEA
- GAR1: located in, IDA PMID:1531632; IDA PMID:9843512; IEA
- GLC7: located in, IDA PMID:11412094
- HAS1: is active in, IBA | located in, IDA PMID:10684247; IDA PMID:15049817; IEA
- HMO1: is active in, IDA PMID:12374750 | located in, IDA PMID:12374750; IEA
- IFH1: located in, IDA PMID:15466158
- IME4: located in, IDA PMID:24269006; IEA
- IMP3: located in, IDA PMID:27980088; IEA
- IMP4: is active in, IBA | located in, IDA PMID:27980088; IEA
- JIP5: located in, HDA PMID:14562095; HDA PMID:14690591; IEA
- JJJ1: located in, IMP PMID:20368619
- KRE33: located in, HDA PMID:14562095; IDA PMID:27980088; IEA
- KRI1 (Kri1p): is active in, IBA | located in, IDA PMID:11027267; IEA
- KRR1: located in, IDA PMID:11027267; IDA PMID:12150911; IDA PMID:27980088; IEA
- LAS1: located in, IDA PMID:23175604
- LCP5: located in, IDA PMID:27980088; IDA PMID:9814757; IEA
- LHP1: located in, IDA PMID:11720288
- LOC1: is active in, IBA | located in, IDA PMID:16871394; IEA
- LRS4: located in, IDA PMID:12689592; IEA
- LSM2: located in, IDA PMID:15075370; IEA
- LSM3: located in, IDA PMID:15075370; IEA
- LSM4: located in, IDA PMID:15075370
- LSM5: located in, IDA PMID:15075370; IEA
- LSM6: is active in, IBA | located in, IDA PMID:15075370; IEA
- LSM7: located in, IDA PMID:15075370; IDA PMID:18029398; IEA
- LSM8: located in, IDA PMID:18029398
- MAF1: located in, IDA PMID:19574957
- MAK11: is active in, IBA | located in, IEA
- MAK16: is active in, IBA | located in, IDA PMID:10838225
- MAK21: located in, IDA PMID:11371346; IEA
- MAK5 (ATP-dependent RNA helicase): is active in, IBA | located in, IDA PMID:13680366; IEA
- MOD5: located in, IDA PMID:9872948
- MPP10: located in, HDA PMID:11914276; IDA PMID:27980088; IEA
- MRD1: located in, IDA PMID:11884397
- MRT4: is active in, IBA | located in, HDA PMID:14562095; IDA PMID:19797078; IDA PMID:19797079; IEA
- MTR3: is active in, IBA | located in, IDA PMID:8534909; IDA PMID:9562621; IEA
- MTR4: located in, IDA PMID:16541108
- MUM2: located in, IDA PMID:24269006; IEA
- NAN1: is active in, IBA | located in, IDA PMID:12068309; NAS PMID:27354316; IDA PMID:27980088; IEA
- NET1: is active in, IBA | located in, IDA PMID:10219244; NAS PMID:10219244; IEA
- NHP2 (snoRNA-binding protein NHP2): located in, IDA PMID:11433018; IDA PMID:9843512; IEA
- NIP7: is active in, IBA | located in, HDA PMID:14562095; IEA
- NOB1: located in, IDA PMID:12588997; IEA
- NOC2: is active in, IBA | located in, IDA PMID:11371346; IEA
- NOC3: is active in, IBA | located in, IDA PMID:11371346; IEA
- NOC4: located in, IDA PMID:12150911; IDA PMID:12446671; IDA PMID:15167894; IDA PMID:15590835; 2 more
- NOG1: is active in, IBA | located in, IDA PMID:11112701; IEA
- NOG2: is active in, IBA | located in, IDA PMID:11707418; IEA
- NOP1: located in, IDA PMID:11932453; IDA PMID:2686980; IDA PMID:27980088; IEA
- NOP10: located in, IDA PMID:9843512; IEA
- NOP12 (rRNA-processing protein NOP12): is active in, IBA | located in, IDA PMID:11452019; IEA
- NOP13: is active in, IBA | located in, IDA PMID:11452019; HDA PMID:22842922; IEA
- NOP14: located in, IDA PMID:10684247; IDA PMID:12068309; IDA PMID:12150911; IDA PMID:27980088; 1 more
- NOP15: is active in, IBA | located in, IDA PMID:11583614; IEA
- NOP16: is active in, IBA | located in, IDA PMID:10684247; IEA
- NOP19: located in, HDA PMID:14562095; HDA PMID:14690591; IDA PMID:21941128; IEA
- NOP2: is active in, IBA | located in, HDA PMID:14562095; IDA PMID:26196125; IEA
- NOP4: is active in, IBA | located in, HDA PMID:14562095; IEA
- NOP53: is active in, IBA | located in, IDA PMID:10684247; IDA PMID:16043506; IEA
- NOP56: located in, HDA PMID:11914276; IDA PMID:27980088; IDA PMID:9372940; IEA
- NOP58: located in, IDA PMID:27980088; IDA PMID:9372940; IDA PMID:9632712; IEA
- NOP6: is active in, IBA | located in, HDA PMID:14562095; IDA PMID:17425675; IEA
- NOP7: located in, IDA PMID:10684247; IEA
- NOP8 (Nop8p): located in, IDA PMID:9891085; IEA
- NOP9: is active in, IBA | located in, HDA PMID:14562095; HDA PMID:14690591; IDA PMID:17956976; IEA
- NSA1: is active in, IBA | located in, HDA PMID:14562095; IEA
- NSA2: is active in, IBA | located in, IEA
- NSI1: located in, HDA PMID:14562095; IDA PMID:22362748; IEA
- NSR1: located in, HDA PMID:14562095; IEA
- NUG1: is active in, IBA | located in, IDA PMID:10684247; IDA PMID:16803892; IEA
- PAP2: is active in, IBA | located in, IDA PMID:16541108
- PCH2 (Pch2p): located in, IDA PMID:11029058; IEA
- PNO1: located in, IDA PMID:10923024; IDA PMID:27980088; IEA
- POL5: is active in, IBA | located in, IDA PMID:12093911; HDA PMID:22842922; IDA PMID:31413149; IEA
- PUF6: is active in, IBA | located in, HDA PMID:14562095; IEA
- PWP1: located in, HDA PMID:14562095
- PWP2: located in, IDA PMID:12068309; IDA PMID:12150911; NAS PMID:27354316; IDA PMID:27980088; 1 more
- PXR1: located in, IDA PMID:12107183; IEA
- RBP95: is active in, IDA PMID:36018804 | located in, HDA PMID:14562095
- RCL1: located in, IDA PMID:10790377; IDA PMID:25064857; IDA PMID:27980088; IEA
- RCM1: is active in, IBA | located in, IDA PMID:23913415; IEA
- REX4: located in, HDA PMID:14562095
- RIX7: located in, IDA PMID:11447111; HDA PMID:14562095; IEA
- RLP24: is active in, IBA | located in, IDA PMID:20670889
- RLP7: is active in, IBA | located in, IDA PMID:11087857; IEA
- RMP1: located in, HDA PMID:14690591
- RNT1: located in, IDA PMID:15090619
- ROK1: located in, IDA PMID:9154839; IEA
- RPA190: located in, IDA PMID:15520468; IEA
- RPA34: located in, IDA PMID:12206772; IEA
- RPA49: located in, IDA PMID:21263028; IEA
- RPC10: located in, HDA PMID:22842922; IEA
- RPF1 (rRNA-binding ribosome biosynthesis protein RPF1): is active in, IBA | located in, IDA PMID:11864606; IEA
- RPF2: is active in, IBA | located in, IDA PMID:11864606; IEA
- RPL14A: is active in, IDA PMID:29788267 | located in, IEA
- RPL14B: is active in, IDA PMID:29788267 | located in, IEA
- RPL15B: located in, HDA PMID:22842922
- RPL16A: is active in, IDA PMID:27374275 | located in, IEA
- RPL16B: is active in, IDA PMID:27374275 | located in, IEA
- RPL7B: located in, IDA PMID:19466602
- RRB1: is active in, IBA | located in, IDA PMID:10684247
- RRN10: located in, IDA PMID:22362748; IEA
- RRN11: located in, IDA PMID:23613772; IEA
- RRN3: located in, IDA PMID:19416370
- RRN5: located in, IDA PMID:22362748; IEA
- RRN7: located in, IDA PMID:22362748; IEA
- RRN9: located in, IDA PMID:22362748; IEA
- RRP1: located in, HDA PMID:14562095; IEA
- RRP12: is active in, IBA | located in, HDA PMID:22842922; IEA
- RRP14: is active in, IBA | located in, IDA PMID:11489916; IDA PMID:17804645; IEA
- RRP15: located in, HDA PMID:14562095; IEA
- RRP17: is active in, IDA PMID:20005841; IBA | located in, IEA
- RRP3: located in, IC PMID:16449634; IEA
- RRP36: is active in, IBA | located in, IDA PMID:20038530; IEA
- RRP4: located in, IDA PMID:9562621; IEA
- RRP40: located in, IDA PMID:9562621; IEA
- RRP42: located in, IDA PMID:9562621; IEA
- RRP43: located in, IDA PMID:9562621; IDA PMID:9891085; IEA
- RRP45: located in, IDA PMID:16541108; IDA PMID:9562621; IEA
- RRP46: is active in, IBA | located in, IDA PMID:9562621; IEA
- RRP5: located in, HDA PMID:22842922; IDA PMID:27980088; IDA PMID:8896463; IEA
- RRP6 (exosome nuclease subunit RRP6): is active in, IBA | located in, IDA PMID:16541108; IDA PMID:31662437; IDA PMID:9562621; IEA
- RRP7: located in, HDA PMID:14562095; IDA PMID:27980088; IEA
- RRP8: located in, IDA PMID:10864042; IDA PMID:22588997; IDA PMID:23180764; IEA
- RRP9: located in, IDA PMID:12150911; IDA PMID:27980088; IEA
- RRS1: is active in, IBA | located in, IDA PMID:10688653
- RRT14: located in, HDA PMID:14562095; IEA
- RSA3: located in, HDA PMID:14562095; IEA
- RSA4 (Rsa4p): is active in, IBA | located in, IDA PMID:16221974; IEA
- SAS10: located in, IDA PMID:12068309; IDA PMID:27980088; IEA
- SBP1: located in, IDA PMID:2121740; IDA PMID:2823109; IEA
- SDA1: is active in, IBA | located in, IEA
- SGD1: is active in, IBA | located in, IDA PMID:11042259; IEA
- SGS1: is active in, IDA PMID:9271578 | located in, IEA
- SHU1 (Shu1p): located in, IDA PMID:21372173
- SIR2: located in, NAS PMID:10219244; IDA PMID:9214640; IEA
- SIR3: located in, IDA PMID:9150138
- SIS1: is active in, IDA PMID:33326013
- SKI6: is active in, IBA | located in, IDA PMID:32554806; IDA PMID:9562621; IEA
- SLX9: located in, HDA PMID:14562095; IEA
- SLZ1: located in, IDA PMID:24269006; IEA
- SMC4: is active in, IDA (existence overlaps leptotene) PMID:40987260
- SNR10: located in, IPI with SBP1 PMID:2121740; IDA PMID:3327689; IDA PMID:8455623; IEA
- SNR11: located in, IPI with SBP1 PMID:2121740; IEA
- SNR128: located in, IDA PMID:2850487; IEA
- SNR13: located in, IC PMID:10024243; IEA
- SNR161: located in, IC PMID:15306656; IEA
- SNR17A: located in, IDA PMID:3327689; IDA PMID:8455623; IEA
- SNR17B: located in, IDA PMID:3327689; IDA PMID:8455623; IEA
- SNR18: located in, IC PMID:8674114; IEA
- SNR189: located in, IC PMID:15923376; IEA
- SNR190: is active in, IDA PMID:2850487 | located in, IEA
- SNR191: located in, IC PMID:12810910; IEA
- SNR24: located in, IC PMID:8674114; IEA
- SNR3: located in, IDA PMID:3327689; IEA
- SNR30: located in, IDA PMID:8455623; IEA
- SNR31: located in, IC PMID:9160748; IEA
- SNR32: located in, IC PMID:9160748; IEA
- SNR33: located in, IC PMID:9160748; IEA
- SNR34: located in, IC PMID:9160748; IEA
- SNR35 (ncRNA): located in, IDA PMID:7630735; IEA
- SNR36: located in, IC PMID:9182768; IEA
- SNR37: is active in, IDA PMID:35385737 | located in, IC PMID:9160748; IEA
- SNR38: located in, IC PMID:8674114; IEA
- SNR39: located in, IC PMID:8674114
- SNR39B: located in, IC PMID:10024243; IEA
- SNR4: located in, IDA PMID:3327689; IEA
- SNR40: located in, IC PMID:10024243; IC PMID:8674114; IEA
- SNR41: located in, IC PMID:10024243; IC PMID:8674114; IEA
- SNR42: located in, IC PMID:9160748; IEA
- SNR43: located in, IC PMID:15923376; IEA
- SNR44: located in, IC PMID:15306656; IEA
- SNR46: located in, IC PMID:9160748; IEA
- SNR47: located in, IC PMID:10024243; IEA
- SNR48: located in, IC PMID:10024243; IEA
- SNR49: located in, IC PMID:15306656; IEA
- SNR5: located in, IDA PMID:3327689; IC PMID:9182768; IEA
- SNR50: located in, IC PMID:10024243; IEA
- SNR51: located in, IC PMID:10024243; IEA
- SNR52: located in, IC PMID:10024243; IEA
- SNR53: located in, IC PMID:10024243; IEA
- SNR54: located in, IC PMID:10024243; IEA
- SNR55: located in, IC PMID:10024243; IEA
- SNR56: located in, IC PMID:10024243; IEA
- SNR57: located in, IC PMID:10024243; IEA
- SNR58: located in, IC PMID:10024243; IEA
- SNR59: located in, IC PMID:10024243
- SNR60 (ncRNA): located in, IC PMID:10024243; IEA
- SNR61: located in, IC PMID:10024243; IEA
- SNR62: located in, IC PMID:10024243; IEA
- SNR63: located in, IC PMID:10024243; IEA
- SNR64: located in, IC PMID:10024243; IEA
- SNR65 (ncRNA): located in, IC PMID:10024243; IEA
- SNR66: located in, IC PMID:10024243; IEA
- SNR67: located in, IC PMID:10024243; IEA
- SNR68: located in, IC PMID:10024243; IEA
- SNR69: located in, IC PMID:10024243; IEA
- SNR70: located in, IC PMID:10024243; IEA
- SNR71: located in, IC PMID:10024243; IEA
- SNR72: located in, IC PMID:10024243; IEA
- SNR73: located in, IC PMID:10024243; IEA
- SNR74: located in, IC PMID:10024243
- SNR75: located in, IC PMID:10024243; IEA
- SNR76: located in, IC PMID:10024243; IEA
- SNR77: located in, IC PMID:10024243; IEA
- SNR78: located in, IC PMID:10024243; IEA
- SNR79: located in, IC PMID:10024243; IEA
- SNR8: located in, IDA PMID:3327689; IC PMID:9160748; IEA
- SNR80 (ncRNA): located in, IC PMID:15306656; IEA
- SNR81: located in, IC PMID:15306656; IEA
- SNR82 (ncRNA): located in, IC PMID:15306656; IEA
- SNR83 (ncRNA): located in, IC PMID:15306656; IEA
- SNR84: located in, IC PMID:15306656; IEA
- SNR85: located in, IC PMID:15923376; IEA
- SNR86: located in, IC PMID:15923376; IEA
- SNR87: located in, IC PMID:16484372; IEA
- SNR9: located in, IDA PMID:3327689; IEA
- SNU13: located in, IDA PMID:10684247; IDA PMID:27980088; IEA
- SOF1: located in, IDA PMID:15367670; IDA PMID:27980088; IDA PMID:8508778; IEA
- SPB1: is active in, IBA | located in, IDA PMID:10556316; IDA PMID:10648622; IEA
- SPB4: is active in, IBA | located in, HDA PMID:14562095; IDA PMID:9769101; IEA
- SPO12: located in, IDA PMID:11729145
- SPP382: located in, IDA PMID:17389648
- SQS1: located in, HDA PMID:22842922
- SRP40: is active in, IBA | located in, IDA PMID:8702624; IEA
- SSF1: located in, IDA PMID:9611192; IEA
- SSF2: located in, IDA PMID:12702244; IEA
- STM1: is active in, IPI with RRP7, UTP22, NOP7 PMID:40315826
- SUB1: part of, IDA PMID:25531541
- SWM2 (Swm2p): located in, HDA PMID:14562095; IEA
- TGS1: located in, IDA PMID:11983179; IEA
- TIF6: located in, IDA PMID:17353896; IEA
- TMA23: located in, HDA PMID:14562095; IDA PMID:17425675; IEA
- TOF2: is active in, IBA | located in, IDA PMID:18595708
- TOM1: located in, HDA PMID:14562095; IEA
- TOP1: is active in, IBA | located in, IPI with NSR1 PMID:10967121; IEA
- TRF5: is active in, IBA | located in, HDA PMID:14562095; IEA
- TRI1: located in, HDA PMID:14562095; IEA
- TRM112: located in, HDA PMID:14690591
- TSR1: is active in, IBA | located in, IDA PMID:11565749; IEA
- UAF30: located in, IDA PMID:22362748; IEA
- UBP10: located in, IDA PMID:22902402; IEA
- ULP1: located in, IDA PMID:20647537
- ULS1: located in, IDA PMID:18603780
- UPA1: located in, HDA PMID:14562095; IEA
- UPF3: is active in, IBA | located in, IDA PMID:12196393
- URB1: is active in, IBA | located in, HDA PMID:14562095; IDA PMID:15208443; HDA PMID:22842922; IEA
- URB2 (ribosome biogenesis protein URB2): is active in, IBA | located in, HDA PMID:14562095; IDA PMID:15226434; IEA
- UTP10 (snoRNA-binding rRNA-processing protein UTP10): located in, IDA PMID:12068309; IDA PMID:12150911; IDA PMID:17652137; HDA PMID:22842922; 3 more
- UTP11 (rRNA-processing protein UTP11): located in, IDA PMID:12068309; IDA PMID:27980088; IEA
- UTP13: is active in, IBA | located in, IDA PMID:12068309; NAS PMID:27354316; IDA PMID:27980088; IEA
- UTP14: located in, IDA PMID:12068309; IDA PMID:27980088; IEA
- UTP15: is active in, IBA | located in, IDA PMID:12068309; NAS PMID:27354316; IDA PMID:27980088; IEA
- UTP18: located in, HDA PMID:14562095; IDA PMID:15590835; NAS PMID:27354316; IDA PMID:27980088; 1 more
- UTP20: located in, HDA PMID:14562095; IDA PMID:15590835; IDA PMID:17652137; IDA PMID:27980088; 1 more
- UTP21 (rRNA-processing protein UTP21): located in, IDA PMID:15590835; HDA PMID:22842922; NAS PMID:27354316; IDA PMID:27980088; 1 more
- UTP22: located in, IDA PMID:12150911; HDA PMID:14562095; IDA PMID:15590835; IDA PMID:27980088; 1 more
- UTP23: located in, HDA PMID:14690591; IDA PMID:16769905; IEA
- UTP25: located in, HDA PMID:14562095; HDA PMID:14690591; IDA PMID:20528918; IEA
- UTP30: is active in, IBA | located in, HDA PMID:14562095; IDA PMID:22588997; IDA PMID:27980088; IEA
- UTP4: located in, IDA PMID:12068309; NAS PMID:27354316; IDA PMID:27980088; IEA
- UTP5 (Utp5p): is active in, IBA | located in, IDA PMID:12068309; NAS PMID:27354316; IDA PMID:27980088; IEA
- UTP6: located in, IDA PMID:12068309; IDA PMID:12150911; NAS PMID:27354316; IDA PMID:27980088; 1 more
- UTP7: located in, IDA PMID:12068309; IDA PMID:12150911; IDA PMID:27980088; IEA
- UTP8: located in, IDA PMID:12068309; NAS PMID:27354316; IDA PMID:27980088; IEA
- UTP9: located in, HDA PMID:11914276; IDA PMID:12068309; IDA PMID:12150911; NAS PMID:27354316; 2 more
- YBL028C: located in, HDA PMID:14562095
- YCR087C-A: is active in, IBA | located in, HDA PMID:14562095; IEA
- YCS4: located in, IDA PMID:11854418
- YTM1: located in, IDA PMID:11583614; IEA
- ZUO1: located in, IMP PMID:20368619

Genes annotated directly: located in, IEA (32):
- DIM1 (putative dimethyladenosine transferase)
- SNR45 (ncRNA)
- RPS14A (40S ribosomal protein uS11 RPS14A)
- RPC40 (DNA-directed RNA polymerase core subunit RPC40)
- HCA4 (RNA-dependent ATPase HCA4)
- RPC19 (DNA-directed RNA polymerase core subunit RPC19)
- RPS9B (40S ribosomal protein uS4 RPS9B)
- NCL1 (tRNA (cytosine-C5-)-methyltransferase)
- RPA12 (DNA-directed RNA polymerase I core subunit RPA12)
- RPA14 (DNA-directed RNA polymerase I subunit RPA14)
- RPB10 (DNA-directed RNA polymerase core subunit RPB10)
- REA1 (AAA family ATPase midasin)
- RPS7B (40S ribosomal protein eS7 RPS7B)
- RPA43 (DNA-directed RNA polymerase I subunit RPA43)
- RPS7A (40S ribosomal protein eS7 RPS7A)
- PIF1 (DNA helicase PIF1)
- RAD27 (multifunctional nuclease RAD27)
- SRP72 (signal recognition particle subunit SRP72)
- RPB9 (DNA-directed RNA polymerase II core subunit RPB9)
- RPA135 (DNA-directed RNA polymerase I core subunit RPA135)
- RPS9A (40S ribosomal protein uS4 RPS9A)
- RPS6A (40S ribosomal protein eS6 RPS6A)
- RPS14B (40S ribosomal protein uS11 RPS14B)
- GRC3 (polynucleotide 5'-hydroxyl-kinase)
- SRP68 (signal recognition particle subunit SRP68)
- RPC11 (DNA-directed RNA polymerase III core subunit RPC11)
- VIR1 (Vir1p)
- RPS6B (40S ribosomal protein eS6 RPS6B)
- RPS2 (40S ribosomal protein uS5 RPS2)
- RRN6 (Rrn6p)
- CBF5 (pseudouridine synthase CBF5)
- HRR25 (serine/threonine protein kinase HRR25)

Genes annotated directly: is active in, IBA (5):
- BBC1 (Bbc1p)
- CDC4 (SCF ubiquitin ligase complex subunit CDC4)
- LRP1 (Lrp1p)
- MRH4 (ATP-dependent RNA helicase)
- TIF3 (Tif3p)

Complexes and other annotated entities (20):
- RENT complex: located in, NAS PMID:10219244
- RCL1-BMS1 40S ribosomal subunit maturation complex: located in, IDA PMID:25064857
- UTP-B complex: located in, NAS PMID:27354316
- Small ribosomal subunit processome: located in, IDA PMID:27980088
- CURI complex variant 1: located in, IC PMID:27818142
- LSM2-7 complex: located in, IDA PMID:15075370
- Ribonuclease MRP complex: located in, IDA PMID:16585272
- NOC1-NOC2 pre-ribosome maturation complex: located in, IDA PMID:11371346
- Nucleolar ribonuclease P complex: located in, TAS PMID:22167472
- Box C/D snoRNA-guided RNP methyltransferase complex: located in, TAS PMID:10733567
- Cytoplasmic exosome complex, DIS3 variant: located in, IDA PMID:9562621
- UTP-A complex: located in, NAS PMID:27354316
- Nuclear/nucleolar exosome complex, DIS3-RRP6 variant: located in, IDA PMID:9562621
- FAL1-SGD1 complex: located in, IPI PMID:31994962
- R2TP co-chaperone complex: located in, TAS PMID:23139418
- PeBoW complex: located in, TAS PMID:18448671
- Box H/ACA ribonucleoprotein complex: located in, IC PMID:22085967
- BUD23-TRM112 methyltransferase complex: is active in, IDA PMID:25489090
- CURI complex variant 2: located in, IDA PMID:27818142
- DBF2-MOB1 protein kinase complex: located in, IDA PMID:33481703

Further genes annotated to more specific terms (28):
- CHD1 (chromatin-remodeling ATPase CHD1)
- CKA1 (casein kinase 2 catalytic subunit CKA1)
- CKA2 (casein kinase 2 catalytic subunit CKA2)
- CKB1 (casein kinase 2 regulatory subunit CKB1)
- CKB2 (casein kinase 2 regulatory subunit CKB2)
- HHF1 (histone H4)
- HHF2 (histone H4)
- HHT1 (histone H3)
- HHT2 (histone H3)
- ISW1 (chromatin-remodeling ATPase ISW1)
- POP1 (ribonuclease P/MRP protein subunit POP1)
- POP3 (Pop3p)
- POP4 (RNase P/RNase MRP complex subunit)
- POP5 (RNA-binding protein POP5)
- POP6 (ribonuclease P/MRP protein subunit POP6)
- POP7 (ribonuclease P/MRP protein subunit POP7)
- POP8 (ribonuclease P)
- PUS7 (pseudouridine synthase PUS7)
- RIO1 (protein kinase RIO1)
- RPB5 (DNA-directed RNA polymerase core subunit RPB5)
- RPB8 (DNA-directed RNA polymerase core subunit RPB8)
- RPO26 (DNA-directed RNA polymerase core subunit RPO26)
- RPP1 (RNA-binding RNA processing protein RPP1)
- RPR1 (ncRNA)
- RPR2 (ribonuclease P protein subunit RPR2)
- RPS13 (40S ribosomal protein uS15 RPS13)
- SNM1 (Snm1p)
- YMR265C (uncharacterized protein)
